GO term: endosomal transport
Species: Candida parapsilosis CDC317
Database: Gene Ontology annotations
Description: The directed movement of substances mediated by an endosome, a membrane-bounded organelle that carries materials enclosed in the lumen or located in the endosomal membrane.
Identifier: GO:0016197
Synonyms: endosome localisation
Parent terms: is a vesicle-mediated transport; is a intracellular transport
Child terms with annotated genes: endocytic recycling (4); endosome transport via multivesicular body sorting pathway (11); retrograde transport, endosome to Golgi (3)
Aspect: biological process
Evidence codes: IEA electronic annotation

Genes annotated directly (1):
- CPAR2_212950 (uncharacterized protein): acts upstream of or within, IEA

Further genes annotated to more specific terms (15):
APL4, CPAR2_100630, CPAR2_203120, ENT3, GGA2, HSE1, SNF7, VPS2, VPS20, VPS22, VPS24, VPS27, VPS28, VPS36, VPS4
